Gene set: NCI-H2795
Species: Homo sapiens
Database: Harmonizome dataset Klijn et al., Nat. Biotechnol., 2015 Cell Line Gene Mutation Profiles
Description: cell line derived from lung (Klijn et al., Nat. Biotechnol., 2015)
Set type: cell line
Association: gene-cell line associations by mutation of gene in cell line
Measurement: single nucleotide polymorphism by microarray

Genes (55):
ACLY, ALDH3B2, AMN, APC, ARHGAP17, ASPM, C12orf43, CLSTN1, COG7, CREBBP, CRYBG3, DBP, DCAF5, DENND4A, DNAJC18, DPH1, EPHX1, FBH1, GHR, GTF2IRD1, HEXB, HNRNPL, IFNAR2, KIFC2, LONRF2,
MAPK7, MAPKAPK5, MELTF, PCDHGB6, PCNX3, PHAX, PROSER2, RAB40C, RBMS2, SELENBP1, SETD2, SLC1A4, SLC2A14, SLC2A8, SMC6, SRP68, STIM1, SUGP2, TACC1, TMEM121, TRAF7, TRIM14, TRIM62, UNK, USP47,
VAV2, ZBED2, ZDHHC11, ZFHX3, ZNF619
